Pathway: PRPP biosynthesis
Species: Saccharomyces cerevisiae
Database: YeastCyc, ConsensusPathDB

Genes (5):
PRS1 PRS2 PRS3 PRS4 PRS5
